Organism: Saccharomyces cerevisiae S288C
Source: Gene Ontology annotations
Aspect: biological process
Evidence codes: IBA biological aspect of ancestor; IMP mutant phenotype

Genes annotated directly (14):
- RTT109 (H3 histone acetyltransferase RTT109): involved in, IMP PMID:23357952
- HST3 (NAD-dependent histone deacetylase HST3): involved in, IMP PMID:23357952
- WSS1 (metalloendopeptidase WSS1): involved in, IMP PMID:23357952
- IRC4 (Irc4p): involved in, IMP PMID:23357952
- ECM11 (Ecm11p): involved in, IMP PMID:23357952
- IRC9 (Irc9p): involved in, IMP PMID:23357952
- SMC3 (cohesin subunit SMC3): involved in, IMP PMID:16888651
- ADA2 (chromatin-binding transcription regulator ADA2): involved in, IMP PMID:23357952
- SCC2 (cohesin-loading factor complex subunit SCC2): involved in, IMP PMID:16888651; IBA
- LRS4 (Lrs4p): involved in, IMP PMID:23357952
- AHC1 (Ahc1p): involved in, IMP PMID:23357952; IBA
- HST4 (NAD-dependent histone deacetylase HST4): involved in, IMP PMID:23357952
- MCD1 (kleisin alpha): involved in, IMP PMID:16888651; IBA
- PDR10 (ATP-binding cassette multidrug transporter PDR10): involved in, IMP PMID:23357952

GO term: replication-born double-strand break repair via sister chromatid exchange
The repair of a replication-born double-strand DNA break in which the DNA molecule is repaired using the homologous sequence of the sister chromatid which serves as a template to repair the breaks.
Identifier: GO:1990414
Synonyms: replication-born DSB repair by SCE
Parent terms: is a double-strand break repair via homologous recombination
